# positive regulation of protein processing (GO:0010954)

Organism: Mus musculus
Source: miEAA, GO Annotations indirect mature

microRNAs (27):
- mmu-miR-291a-3p
- mmu-miR-5101
- mmu-miR-129-2-3p
- mmu-miR-124-3p
- mmu-miR-302b-3p
- mmu-miR-294-3p
- mmu-miR-3085-3p
- mmu-miR-743b-3p
- mmu-miR-302a-3p
- mmu-miR-692
- mmu-miR-1896
- mmu-miR-295-3p
- mmu-miR-302d-3p
- mmu-miR-666-3p
- mmu-miR-3064-5p
- mmu-let-7b-5p
- mmu-miR-743a-3p
- mmu-miR-136-5p
- mmu-miR-150-5p
- mmu-miR-340-5p
- mmu-miR-34b-5p
- mmu-miR-149-5p
- mmu-miR-3473c
- mmu-miR-532-3p
- mmu-miR-105
- mmu-miR-129-1-3p
- mmu-miR-5127
